Organism: Homo sapiens
Source: DSigDB
Evidence: PubChem bioassay activity

Targets (4):
- CYP3A4 (cytochrome P450 family 3 subfamily A member 4): Potency 5.0119 uM
- CYP2C19 (cytochrome P450 family 2 subfamily C member 19): Potency 0.7943 uM
- CYP2D6 (cytochrome P450 family 2 subfamily D member 6 (gene/pseudogene)): Potency 12.5893 uM
- TDP1 (tyrosyl-DNA phosphodiesterase 1): Potency 2.9855 uM

Compound: N-[(2-chlorophenyl)methyl]-1-[4-[[(2-chlorophenyl)methylamino]methyl]cyclohexyl]methanamine
